endothelial cell morphogenesis
Rattus norvegicus, Gene Ontology annotations

The change in form (cell shape and size) that occurs during the differentiation of an endothelial cell.

Identifier: GO:0001886
Parent terms: is a epithelial cell morphogenesis; part of endothelial cell development
Aspect: biological process
Evidence codes: IBA biological aspect of ancestor; IDA direct assay; IEA electronic annotation; ISO sequence orthology; ISS sequence or structural similarity

Genes annotated directly (8):
- Met (MET proto-oncogene, receptor tyrosine kinase): involved in, ISO
- Magi1 (membrane associated guanylate kinase, WW and PDZ domain containing 1): involved in, ISS; ISO
- Stc1 (stanniocalcin 1): involved in, IEA; ISO
- Col12a1 (collagen type XII alpha 1 chain): involved in, IBA
- Cdh5 (cadherin 5): involved in, IEA; ISO
- Notch4 (notch receptor 4): involved in, IDA PMID:10964583
- Col18a1 (collagen type XVIII alpha 1 chain): acts upstream of or within, ISO | involved in, IBA
- Amotl2 (angiomotin like 2): involved in, ISS; ISO

Genes annotated directly: acts upstream of or within, ISO (10):
- Arhgef26 (Rho guanine nucleotide exchange factor 26)
- Tnmd (tenomodulin)
- Pecam1 (platelet and endothelial cell adhesion molecule 1)
- Id1 (inhibitor of DNA binding 1)
- Plod3 (procollagen-lysine, 2-oxoglutarate 5-dioxygenase 3)
- Ift88 (intraflagellar transport 88)
- Clic4 (CLIC family member 4)
- Hoxa13 (homeo box A13)
- Heg1 (heart development protein with EGF-like domains 1)
- Cnmd (chondromodulin)
